Organism: Homo sapiens
Source: miEAA, miRTarBase mature

microRNAs (1):
hsa-miR-335-5p

microRNA set: NLRP14
